# capecitabine pharmacodynamics pathway

Organism: Rattus norvegicus
Source: Rat Genome Database Pathway Ontology annotations
Evidence codes: ISO sequence orthology

The pathway of capecitabine-target interaction and of the biochemical or physiological responses to drug. Capecitabine  is used in the treatment of numerous cancers. Genetic variations can cause differences in the response of the organism to the drug.

Genes annotated directly: ISO from SMPDB (5):
Ces1d Tymp Slc28a1 Cda Tyms

Identifier: PW:0002133
Parent terms: is a capecitabine drug pathway
